GO term: aromatic amino acid catabolic process
Species: Homo sapiens
Database: Gene Ontology annotations
Description: The chemical reactions and pathways resulting in the breakdown of an amino acid whose structure includes an aromatic ring.
Identifier: GO:0009074
Synonyms: aromatic amino acid family breakdown; aromatic amino acid family catabolism; aromatic amino acid family degradation
Parent terms: is a aromatic amino acid metabolic process; is a carboxylic acid catabolic process
Child terms with annotated genes: L-histidine catabolic process (7); L-phenylalanine catabolic process (7); L-tryptophan catabolic process (9); L-tyrosine catabolic process (5)
Aspect: biological process
Evidence codes: IEA electronic annotation

Genes annotated directly (1):
- TAT (tyrosine aminotransferase): involved in, IEA

Further genes annotated to more specific terms (21):
ACMSD, AFMID, AMDHD1, CARNMT1, CARNS1, FAH, GSTZ1, HAAO, HAL, HDC, HGD, HNMT, HPD, IDO1, IDO2, IL4I1, KMO, KYNU, PAH, TDO2, UROC1
